Kinase: DSTYK (dual serine/threonine and tyrosine protein kinase)
Species: Homo sapiens
Database: KEA3, STRING.bind library
Content: physical partners from STRING

Interacting proteins (14):
A1BG-AS1 BIRC6 CASK CYLD DLG5 FGFR2 GRID2IP IGDCC3 LNX1 MAGI3 PATJ PDPK1 PDZD2 SGK3
